Organism: Homo sapiens
Source: Harmonizome dataset GeneRIF Biological Term Annotations
Set type: biological term
Association: gene-biological term associations from literature-supported statements describing functions of genes
Measurement: association by literature curation

Genes (32):
APP, BMP2, COL17A1, CXCL12, CXCR4, DCT, DYNC1H1, GPR143, HPS3, INHBA, KITLG, LGALS3, MC1R, MCHR1, MITF, NRG1, OCA2, OTX2, PMEL, POFUT1, POMC, RAB11B, SDC2, SLC45A2, SNCA,
TGFB1, TRPA1, TRPM1, TRPM2, TYR, TYRP1, ULK1

Set: melanin
